Set: WEHI-231_cell
Species: Homo sapiens
Database: Enrichr library Jensen TISSUES
Set type: genes or proteins expressed in a tissue or cell type
Resource: http://tissues.jensenlab.org/

Genes (17):
RPL10A, KCNK10, SYK, REL, CD40LG, BLNK, CD79B, CD40, CXCL9, EFHD2, THYN1, NFKBIB, NFKBIA, LYN, MYC, BCL2L1, PLCG2
